Organism: Mus musculus
Source: Rat Genome Database disease ontology annotations
Evidence codes: IAGP association of genotype and phenotype; ISO sequence orthology

Genes annotated directly (1):
- Tubg1 (tubulin, gamma 1): IAGP from MouseDO; ISO from OMIM; ISO from ClinVar PMID:25741868

Disease: complex cortical dysplasia with other brain malformations 4
A complex cortical dysplasia with other brain malformations that has material basis in autosomal dominant inheritance of heterozygous mutation in the tubulin gamma 1 gene on chromosome 17q21.
Identifier: DOID:0090138
Synonyms: CDCBM4
Parent terms: is a autosomal dominant disease; is a complex cortical dysplasia with other brain malformations
